# Great Island virus VP4

Organism: Homo sapiens
Source: Enrichr library Virus-Host PPI P-HIPSTer 2020
Set type: human proteins that interact, or are predicted to interact, with a virus or viral protein
Resource: http://phipster.org/

Genes (13):
- AP2A1 (adaptor related protein complex 2 subunit alpha 1)
- ATM (ATM serine/threonine kinase)
- ESR1 (estrogen receptor 1)
- GRB2 (growth factor receptor bound protein 2)
- SFN (stratifin)
- SRC (SRC proto-oncogene, non-receptor tyrosine kinase)
- STAT1 (signal transducer and activator of transcription 1)
- YWHAB (tyrosine 3-monooxygenase/tryptophan 5-monooxygenase activation protein beta)
- YWHAE (tyrosine 3-monooxygenase/tryptophan 5-monooxygenase activation protein epsilon)
- YWHAG (tyrosine 3-monooxygenase/tryptophan 5-monooxygenase activation protein gamma)
- YWHAH (tyrosine 3-monooxygenase/tryptophan 5-monooxygenase activation protein eta)
- YWHAQ (tyrosine 3-monooxygenase/tryptophan 5-monooxygenase activation protein theta)
- YWHAZ (tyrosine 3-monooxygenase/tryptophan 5-monooxygenase activation protein zeta)
